Disease: Thiamine-responsive maple syrup urine disease
Species: Homo sapiens
Database: Orphanet rare diseases and associated genes
Description: Thiamine-responsive maple syrup urine disease (thiamine-responsive MSUD) is a less severe variant of MSUD that manifests with a phenotype similar to intermediate MSUD but that responds positively to treatment with thiamine.
Identifier: ORPHA:268184
Parent terms: is a Maple syrup urine disease

Associated genes (1):
- DBT (dihydrolipoamide branched chain transacylase E2): disease-causing germline mutation(s) (loss of function), PMID:20301495
